# fatty acid elongation (GO:0030497)

Organism: Drosophila melanogaster
Source: FlyEnrichr library GO Biological Process 2018
Set type: genes annotated to a Gene Ontology biological process

Genes (21):
- Baldspot (baldspot)
- bond (james bond)
- CG16904 (uncharacterized protein)
- CG17821 (uncharacterized protein)
- CG18609 (uncharacterized protein)
- CG30008 (uncharacterized protein)
- CG31141 (uncharacterized protein)
- CG31522 (uncharacterized protein)
- CG31523 (uncharacterized protein)
- CG33110 (uncharacterized protein)
- CG5326 (uncharacterized protein)
- CG6660 (uncharacterized protein)
- CG8534 (uncharacterized protein)
- CG9458 (uncharacterized protein)
- CG9459 (uncharacterized protein)
- Elo68alpha (Elongase 68alpha)
- Elo68beta (Elongase 68beta)
- eloF (elongase F)
- Elovl7 (ELOVL fatty acid elongase 7)
- Pex3 (Peroxin 3)
- sit (stuck in traffic)
